dec1
Homo sapiens, Harmonizome dataset GeneRIF Biological Term Annotations

deleted in esophageal cancer 1. The function of this gene is not known. This gene is located in a region commonly deleted in esophageal squamous cell carcinomas. Gene expression is reduced or absent in these carcinomas and thus this is a candidate tumor suppressor gene for esophageal squamous cell carcinomas. [provided by RefSeq, Jul 2008] (NCBI Entrez Gene Database, 50514)

Set type: biological term
Association: gene-biological term associations from literature-supported statements describing functions of genes
Measurement: association by literature curation

Genes (22):
IL6, BMAL2, GAPDH, MITF, HDAC8, HDAC2, TP63, BTRC, HIF1A, CYP3A4, GDF15, CLOCK, MLH1, BIRC5, BHLHE40, CLDN1, BHLHE41, USP17L9P, BMAL1, TP53, TP73, DELEC1
